Organism: Rattus norvegicus
Source: miEAA, miRWalk Organs mature

microRNAs (4):
rno-miR-126a-5p rno-miR-126a-3p rno-miR-335 rno-let-7a-5p

microRNA set: Lung
